Organism: Danio rerio
Source: Alliance of Genome Resources disease annotations
Evidence codes: IEA electronic annotation

Associated genes (5):
- abat (4-aminobutyrate aminotransferase): implicated via orthology, IEA based on Abat (Rno)
- cfl1 (cofilin 1): marker via orthology, IEA based on Cfl1 (Rno)
- mc2r (melanocortin 2 receptor): implicated via orthology, IEA based on MC2R (Hsa)
- stxbp1a (syntaxin binding protein 1a): implicated via orthology, IEA based on STXBP1 (Hsa)
- stxbp1b (syntaxin binding protein 1b): implicated via orthology, IEA based on STXBP1 (Hsa)

Further genes annotated to more specific terms (4):
- fzd4 (frizzled class receptor 4)
- znhit3 (zinc finger, HIT-type containing 3)
- igf1 (insulin like growth factor 1)
- ndp (norrin cystine knot growth factor NDP)

Disease: West syndrome
An infancy electroclinical syndrome that is characterized by infantile spasms, hypsarrhythmia on electroencephalogram and intellectual disability.
Identifier: DOID:0050562
Synonyms: Cryptogenic Infantile Spasm; cryptogenic infantile spasms; Cryptogenic West Syndrome; Hypsarrhythmia; hypsarrhythmias; Infantile Spasm
Parent terms: is a infancy electroclinical syndrome; is a generalized epilepsy
Child terms with annotated genes: Norrie disease (2); PEHO syndrome (2)
